Organism: Homo sapiens
Source: Rat Genome Database Pathway Ontology annotations
Evidence codes: EXP inferred from experiment

Genes annotated directly: EXP from SMPDB (30):
ADRA1A, ATP1A1, ATP1A2, ATP1A3, ATP1A4, ATP1B1, ATP1B2, ATP1B3, ATP1B4, CACNA1A, CACNA2D2, CACNB1, CHRNA4, CHRNB2, DRD1, FXYD2, GRIN1, GRIN2A, GRIN3A, HTR1A, KCND2, KCNIP2, OPRM1, PCSK2, POMC,
SCN10A, SCN1B, SLC6A2, SLC6A3, SLC6A4

Pathway: oxybuprocaine pharmacodynamics pathway
The pathway of oxybuprocaine-target interaction and of the biochemical or physiological responses to drug. Genetic variations can cause differences in the response of the organism to the drug.
Identifier: PW:0002541
Parent terms: is a oxybuprocaine drug pathway
